Gene set: bile acid biosynthetic process
Species: Homo sapiens
Database: Harmonizome dataset GO Biological Process Annotations 2025
Description: The chemical reactions and pathways resulting in the formation of bile acids, any of a group of steroid carboxylic acids occurring in bile. (Gene Ontology, GO_0006699)
Link: http://amigo.geneontology.org/amigo/term/GO:0006699
Set type: biological process
Association: gene-biological process associations from curated gene annotations
Measurement: association by literature curation

Genes (26):
- ABCB11 (ATP binding cassette subfamily B member 11)
- ABCD3 (ATP binding cassette subfamily D member 3)
- ACOT8 (acyl-CoA thioesterase 8)
- ACOX2 (acyl-CoA oxidase 2)
- AKR1C4 (aldo-keto reductase family 1 member C4)
- AKR1D1 (aldo-keto reductase family 1 member D1)
- AMACR (alpha-methylacyl-CoA racemase)
- BAAT (bile acid-CoA:amino acid N-acyltransferase)
- CYP27A1 (cytochrome P450 family 27 subfamily A member 1)
- CYP39A1 (cytochrome P450 family 39 subfamily A member 1)
- CYP46A1 (cytochrome P450 family 46 subfamily A member 1)
- CYP7A1 (cytochrome P450 family 7 subfamily A member 1)
- CYP7B1 (cytochrome P450 family 7 subfamily B member 1)
- CYP8B1 (cytochrome P450 family 8 subfamily B member 1)
- HSD17B10 (hydroxysteroid 17-beta dehydrogenase 10)
- HSD3B7 (hydroxy-delta-5-steroid dehydrogenase, 3 beta- and steroid delta-isomerase 7)
- OSBP (oxysterol binding protein)
- OSBPL1A (oxysterol binding protein like 1A)
- OSBPL2 (oxysterol binding protein like 2)
- OSBPL3 (oxysterol binding protein like 3)
- OSBPL6 (oxysterol binding protein like 6)
- OSBPL7 (oxysterol binding protein like 7)
- OSBPL9 (oxysterol binding protein like 9)
- SLC27A2 (solute carrier family 27 member 2)
- SLC27A5 (solute carrier family 27 member 5)
- SYCP2 (synaptonemal complex protein 2)
